Transcription factor: ZNF257 (zinc finger protein 257)
Species: Homo sapiens
Database: TFLink, small- and large-scale evidence

Targets (492):
MBD6, WDR12, FAM219A, NUP153, SETD9, ANO10, GNPNAT1, ZNF688, YIPF3, DLX1, TSEN2, CDC14B, CHCT1, EPB41, KANSL2, RALGAPA2, ERBB3, ARL6IP1, CARF, STAG1, TTLL4, PTCH1, PRKCA, CCDC71L, TMEM242,
RSPO2, CCNG1, SDSL, HSF2BP, H4C1, GORAB, TNKS2, GLIPR1, GNAI2, SAMD4B, LSM14A, SCAMP5, TCEANC2, PDCD6IP, VPS35, S100A1, FGL2, NFYB, TRIP4, APRT, FAM133B, ZNF440, BBIP1, LRCH1, FBXO16,
PLEKHG5, IRF9, TBCB, TINF2, ZNF790, PRKAB1, LIMA1, PITPNC1, RSL24D1, ZBBX, RMND5B, KIF2A, RET, GREM2, KIF20A, ANO8, POLR1C, LARS1, ZSCAN9, LGMN, TSPAN4, NKX2-2, KRT18, SLC25A48, SPIRE1,
TLE4, BRD8, WDR89, SPX, G6PC3, CCSER2, CADM1, KLHL11, MRPL24, EAF1, TDP1, ATP23, ACVRL1, MOB1A, MTMR4, EMC10, ST6GALNAC2, TMEM38B, TMEM8B, ZNF584, LRRK1, TNFAIP1, COMMD1, KIAA1586, RPL15,
RGS16, VCPIP1, SZRD1, DENND6A, TNFSF9, C2CD5, GLI2, ENO3, PREP, PAGR1, KIAA0319L, C19orf38, GAS2, MAZ, TBX3, C2orf76, EOLA1, IFT20, AGAP3, TMEM258, TARS2, HEATR5B, SUMF2, TWF1, CRAT,
PACC1, MTMR12, ZNF579, DARS2, MIA3, SCP2, SLC2A1, EML4, COQ8A, CNOT11, STX8, TMEM200B, AP2A1, GPATCH11, MOCS3, CNN3, CEMP1, SLC25A4, HOXC8, PCLAF, GARIN5A, B9D1, VPS33B, GDF11, STX6,
ANKRD12, RBM33, ZNF566, SLC9A5, UBE2E1, PIK3R3, EPS8, YWHAH, GINS1, WDFY3, ECHDC2, SAMHD1, C17orf75, ATMIN, STUB1, C15orf40, MZT1, TRIM46, PRKCSH, PTPN21, CCDC47, HINT1, TBC1D10B, NEDD4L, TOM1,
CENPL, RNF138, RANBP2, ECSIT, ECI1, ATAD2B, UBE2K, PTMS, TRIP12, BORA, GTPBP3, PPP1R3F, DLK2, CCDC18, TRAPPC2, MLF2, CBFA2T2, SLC12A7, SRRM1, ZNF345, HSPA6, S100A4, KDM6B, SULT1A1, S100A13,
DENND4B, PFAS, SEC61A1, HIGD2B, BAHD1, AKT1, ZNF446, CC2D2B, KYAT1, TSFM, FHOD3, REPS1, GALNS, EIF3J, TMEM94, PUM3, CCDC125, RGMB, RPS7, DDX42, GOLM2, RSF1, EI24, TBC1D30, PPP2R3A,
NDUFV3, QSER1, TMEM59, MTA3, GEMIN2, TRAPPC2L, ZNF354B, POLR2L, AAMDC, NPTX2, GRP, SLC25A11, LTBP4, SREK1, FRMD4B, TBC1D23, ARHGAP18, RALBP1, HJV, THOC2, SPAG5, DNAI1, PKP4, LNPEP, QPCTL,
NR1D1, PTPDC1, TFAP2A, DBI, GTF2H4, LSG1, PSMB4, ABHD5, KRTCAP2, TSHZ1, IRAK1BP1, FLI1, C16orf46, ZNF18, ITPR1, PPP1R37, ECHDC1, FOXA1, SMG5, SET, FLOT1, TMBIM6, KPNB1, NIPSNAP3B, FDFT1,
HP1BP3, ERFE, LYSMD1, TMEM79, CSAD, ABCD2, RNF167, HAS2, LRRFIP2, METTL6, FZD2, TRIB3, CMTR2, ITGB3BP, CA11, TFPT, SUPT5H, SCNM1, ANKS6, TRAF4, CATSPERG, DUSP22, GPBP1, SIAH1, ZNF3,
GADD45A, DVL3, MEAK7, MAP3K12, UBE2Q1, PLK3, BBS4, CREB5, EIPR1, SHOC2, HSPBP1, ZNF462, IPO11, NRG2, C19orf12, TAGLN2, C8orf44, DDHD2, FRAS1, GBA1, TFB1M, ST3GAL5, RBBP9, POLR2I, BSG,
TARBP2, INTS2, CYP20A1, ITPKB, FANCC, RPL36, DMAP1, KIF22, FLAD1, BRIP1, ODAD3, CORO1C, TCAIM, SNCAIP, ORC6, TRIM41, SPTLC2, TXNRD2, PAWR, DNM1L, LIPA, VPS51, HOMER1, HINT2, PTPN12,
LRRC58, CHD2, SPINT2, QSOX1, PRDM1, SNX10, TBC1D20, MFAP3, HSD17B4, LIX1L, RIPK2, NXNL2, ZNF549, UBE2V1, ILRUN, PPM1N, DDR1, SLC16A1, PRPF31, PRDX1, SPECC1, NOL11, ARL14EP, TAF4, PRR14,
BCL2L11, ZSCAN30, DZIP3, INKA2, SNX4, SLCO4C1, F11R, UBR4, PABPC1, ZNF703, ALG3, ZNF529, SMAD7, MRPL39, STMN4, ARIH2OS, HSF2, TSLIG3C, CEP85, MFAP4, HOOK2, RBBP5, BICDL1, SELL, KLHL27,
CFAP300, DEDD, IARS1, PLPP5, RPS15A, NKIRAS1, BMS1, SNAPC5, PIK3AP1, GNAQ, ZNF607, DIDO1, RBM23, ARHGAP45, UBE2G1, OFD1, USP32, NIBAN1, YPEL5, NPAS1, SLC25A45, TRAPPC14, CCND1, KMT5C, PTGES3,
MED18, CSNK1E, CEPT1, ZNF268, SNRPD2, ANKRD26, ZFP36, SPOP, FRYL, AIMP2, GTF2I, TRAK1, DDIT3, PDP2, RXFP4, VARS2, GFRA2, JAG1, ITGA3, RNF217, PLPBP, TMED1, ARHGEF11, KTI12, SIVA1,
AFF1, CRLF3, SLC18A3, ZNF391, MAPK7, SAP30L, UBE2G2, H2BC15, FBXL20, CCNT1, TRAPPC2B, NCDN, DELE1, COPS7A, TVP23B, GGA2, FBXO30, UBE2D3, TSPAN15, PRPSAP1, RANBP9, ZNF740, MELTF, TGFB2, ETV4,
C3orf38, PSMG2, USP2, CTC1, CDK1, DRG2, MNMIP1, NAA30, MTCH2, GDF15, EPB41L2, ZSCAN16, ABCA7, PROX1, MOCOS, C10orf53, HACL2
